Gene set: negative regulation of cytoplasmic transport (GO:1903650)
Species: Caenorhabditis elegans
Database: WormEnrichr library GO Biological Process GeneRIF
Set type: genes linked to the term through PubMed papers that mention both

Genes (14):
rab-10, let-711, unc-13, pmk-1, unc-18, cnt-1, sel-2, tom-1, sorf-1, sorf-2, cul-4, lst-4, unc-87, lin-12
